Relations of Homo sapiens ATG3 in curated interaction databases, through Pathway Commons

ATG3 interacts with ACTBL2 (IntAct/BioGRID) [PMID 28514442, 33961781]; ADRM1 (BioGRID) [PMID 35831314]; AMBRA1 (IntAct/BioGRID) [PMID 20562859]; ANKRD39 (BioGRID) [PMID 33961781]; ARFGEF1 (BioGRID) [PMID 35831314]; ASS1 (BioGRID) [PMID 22863883]; ATG10 (IntAct/BioGRID) [PMID 20562859]; ATG12 (IntAct/DIP/BioGRID) [PMID 11825910, 17353931, 20562859, 20723759, 23202584, 24186333 and 6 more]; ATG16L1 (IntAct/BioGRID) [PMID 20562859, 28514442, 33961781, 35271311, 37689310]; ATG4B (IntAct/BioGRID) [PMID 20562859]; ATG5 (IntAct/BioGRID) [PMID 20562859, 24186333, 28514442, 33024031, 33961781, 35271311]; ATG7 (IntAct/BioGRID) [PMID 11825910, 20562859, 24186333, 26043688, 28514442, 33961781]; BAG3 (BioGRID) [PMID 23824909, 28103122]; BECN1 (BioGRID) [PMID 24186333]; BRD4 (BioGRID) [PMID 32416067]; C2orf73 (BioGRID) [PMID 33961781]; CCNF (BioGRID) [PMID 36114006]; CCNY (BioGRID) [PMID 33961781]; CFLAR (BioGRID) [PMID 19838173]; CFTR (IntAct) [PMID 36012204]; CLU (BioGRID) [PMID 25503391]; CREBBP (BioGRID) [PMID 19932681]; DFFA (BioGRID) [PMID 22863883]; DLD (IntAct/BioGRID) [PMID 29128334]; EDEM1 (BioGRID) [PMID 32423001].
ATG3 interacts with EFR3A (IntAct/BioGRID) [PMID 28514442]; EMC8 (BioGRID) [PMID 35271311]; EN1 (BioGRID) [PMID 33961781]; EP300 (BioGRID) [PMID 33742100]; FGB (IntAct/BioGRID) [PMID 28514442]; FNBP1L (BioGRID) [PMID 19342671]; GABARAP (IntAct/BioGRID) [PMID 16303767, 20562859, 26043688, 28514442]; GABARAPL1 (IntAct/BioGRID) [PMID 16704426, 20562859]; GABARAPL2 (IntAct/BioGRID) [PMID 16303767, 17353931, 20562859, 33961781, 35271311]; GNAQ (IntAct/BioGRID) [PMID 28514442, 33961781]; GNB2 (IntAct) [PMID 32814053]; GPR141 (BioGRID) [PMID 33961781]; GTF2F2 (IntAct) [PMID 20195357]; H2AC18 (BioGRID) [PMID 35271311]; H2AC19 (BioGRID) [PMID 35271311]; H2BC21 (BioGRID) [PMID 35271311]; H2BC5 (BioGRID) [PMID 35271311]; HNF1A (BIND) [PMID 14988562]; HNF4A (BIND) [PMID 14988562]; HRAS (IntAct/BioGRID) [PMID 28514442]; HSPA1A (BioGRID) [PMID 33961781]; HSPA1B (BioGRID) [PMID 33961781]; HSPA7 (BioGRID) [PMID 33961781]; HSPA9 (BioGRID) [PMID 22863883]; HUWE1 (BioGRID) [PMID 25147182].
ATG3 interacts with IL1B (BioGRID) [PMID 32597834]; KRT85 (BioGRID) [PMID 20562859]; LRRK2 (IntAct) [PMID 31046837]; MAP1B (IntAct/BioGRID) [PMID 20562859]; MAP1LC3A (IntAct/BioGRID) [PMID 16303767, 19838173, 20061800, 20562859, 25503391, 25601754]; MAP1LC3B (IntAct/BioGRID) [PMID 15355958, 16303767, 18083104, 20562859, 24023838, 31006538 and 1 more]; MAP1LC3B2 (IntAct/BioGRID) [PMID 20562859, 28514442, 33961781]; MAP1LC3C (IntAct/BioGRID) [PMID 20562859]; MAP1S (IntAct/BioGRID) [PMID 28514442, 33961781]; MOB2 (IntAct/BioGRID) [PMID 32296183]; NANS (BioGRID) [PMID 22863883]; NFKBID (BioGRID) [PMID 33961781]; NHLRC2 (BioGRID) [PMID 22863883]; OBSL1 (BioGRID) [PMID 20562859]; PDE2A (BioGRID) [PMID 33087821]; PKN1 (BioGRID) [PMID 35831314]; PRKCSH (BioGRID) [PMID 35831314]; PRKN (BioGRID) [PMID 35987950]; PRMT1 (BioGRID) [PMID 35271311]; RAB11A (BioGRID) [PMID 37232246]; RBPJ (BioGRID) [PMID 36129980]; RPL23 (BioGRID) [PMID 22863883]; RPL35A (BioGRID) [PMID 33961781]; RYBP (IntAct/BioGRID) [PMID 34316702]; SLX1A (IntAct) [PMID 19596235].
ATG3 interacts with SLX1B (IntAct) [PMID 19596235]; SLX4IP (IntAct) [PMID 19596235]; SPANXN4 (BioGRID) [PMID 33961781]; SPTAN1 (IntAct/BioGRID) [PMID 30021884]; SUB1 (BioGRID) [PMID 35271311]; TECPR1 (IntAct/BioGRID) [PMID 20562859]; TFIP11 (BioGRID) [PMID 35831314]; TNFAIP8 (BioGRID) [PMID 22863883]; TRIM14 (BioGRID) [PMID 29053956]; TRIM67 (BioGRID) [PMID 36215168]; TTBK1 (BioGRID) [PMID 33961781]; XPO1 (BioGRID) [PMID 26673895]; ZNF414 (IntAct/BioGRID) [PMID 28514442].